GO term: RNA polymerase core enzyme binding
Species: Drosophila melanogaster
Database: Gene Ontology annotations
Description: Binding to an RNA polymerase core enzyme, containing a specific subunit composition defined as the core enzyme.
Identifier: GO:0043175
Parent terms: is a RNA polymerase binding
Child terms with annotated genes: RNA polymerase II complex binding (35); RNA polymerase III core binding (1)
Aspect: molecular function
Evidence codes: IEA electronic annotation

Genes annotated directly (1):
- CG34183 (uncharacterized protein): enables, IEA

Further genes annotated to more specific terms (36):
atms, Atu, CG10887, CG15160, CG15570, CG40228, CG6220, CG6244, CG9018, CG9899, Ctr9, e(y)2, hyx, Maf1, p53, Pcf11, Pcif1, Rtf1, spt4, Spt5, Spt6, Su(var)205, Taf3, Taf4, Tbp,
TfIIA-L, TfIIEalpha, TfIIEbeta, TfIIFalpha, TfIIFbeta, tplus3a, tplus3b, Trf, Trf2, Trl, wcy
